# Meis2 (Meis homeobox 2)

Organism: Mus musculus
Source: DoRothEA
Confidence scale: A (highest, curated) to E (lowest, predicted from motifs or co-expression)

Confidence C, positive mode of regulation (60):
Etv1, Zfp608, Hdac4, Sorbs1, Spidr, Ror2, Ankrd11, Npas3, Dnm2, Adgrb3, Mef2c, Fam184a, Stxbp5, Fam13a, Arhgap24, Tgfbr3, Marchf8, Ssh1, Matn2, Dock9, Mcc, Mrtfa, Nr2f2, Sptbn1, Ncoa7,
Dmd, Ptk2, Sdccag8, Add3, Hnrnpll, Tiam2, Cnot10, Gfod1, Colgalt2, Zfp521, Hk1, Rabgap1l, Atp2b4, Nav2, Coro1c, Fryl, Mitf, Wdr64, Spred2, Kcnh2, Itsn1, Dst, Ssbp2, Man1c1, Spag6l,
Sbf2, Zfpm2, Mapre2, Ssbp3, Nfia, Mbd5, Tnik, Ccny, Ncald, Atad2b
